# regulation of thymocyte migration

Organism: Bos taurus
Source: Gene Ontology annotations
Aspect: biological process
Evidence codes: IBA biological aspect of ancestor; IEA electronic annotation

Any process that modulates the frequency, rate or extent of thymocyte migration.

Genes annotated directly (1):
- AIRE (autoimmune regulator): involved in, IBA; IEA

Identifier: GO:2000410
Synonyms: regulation of thymic lymphocyte migration
Parent terms: is a regulation of T cell migration
Regulates: regulates thymocyte migration
